Organism: Mus musculus (genes given as human orthologs)
Source: Harmonizome
observed phenotypes of transgenic mice collected from mouse phenotyping studies

FGFR2, HOXA10, NKX3-1, SFRP1, TP63 (abnormal prostate gland branching morphogenesis; anomaly of the prostatic bud to repeatedly divide into lobules during development of the prostate gland (Mammalian Phenotype Ontology, MP_0009736))
CAV1 (increased lung endothelial cell proliferation; greater ability of an endothelial cell in the pulmonary vasculature to undergo expansion by cell division (Mammalian Phenotype Ontology, MP_0011139))
CYP26A1, ROR2, WNT5A (genital tubercle hypoplasia; underdevelopment or reduced size of the embryonic anlage of the external genitalia, usually due to a reduced number of cells (Mammalian Phenotype Ontology, MP_0011772))
CACNA1F, GJA10, LARGE1, LRP5, RORB (disorganized retinal outer plexiform layer; a derangement of the normal pattern of the retinal layer that is the site of synapses between the rods and cones (axons) and the horizontal and bipolar cells (dendrites) (Mammalian Phenotype Ontology, MP_0008520))
NRG3 (supernumerary mammary glands; greater than the expected number of the specialized accessory gland of the skin of mammals that secretes milk (Mammalian Phenotype Ontology, MP_0009721))
IFT88 (absent oval cells; absence of adult liver-specific stem cells; a blast-like cell capable of self renewal and multipotent differentiation, the oval cell is capable of differentiating into mature hepatocytes or cholangiocytes (Mammalian Phenotype Ontology, MP_0010041))
CHUK, MN1 (vomer bone hypoplasia; underdevelopment of the vomer bone, usually due to a deficiency in the number of cells (Mammalian Phenotype Ontology, MP_0009900))
ATF2, BMP4, ITGA8, MYO7A (decreased vestibular hair cell stereocilia number; decreased number of the nonmotile, actin-filled specialized microvilli (stereocilia) normally arrayed on vestibular hair cells in a staircase-like pattern (Mammalian Phenotype Ontology, MP_0004517))
AR, STAT5B (decreased urine major urinary protein level; reduced amount in the urine of a family of alpha2-microglobulin-related liver secretory proteins that comprise a major protein component of mouse urine (Mammalian Phenotype Ontology, MP_0011532))
ABCB4, MAP3K14, PEX1, PKD2, PKHD1 (bile duct proliferation; Proliferative changes of the bile ducts. (Human Phenotype Ontology, HP_0001408))
TBX1 (short neck; Diminished length of the neck. (Human Phenotype Ontology, HP_0000470))
CPAP, COL2A1, FGFR3, ROR2, USP14 (short lumbar vertebrae; reduced length of any or all of the six bony segments of the spine located anterior to the sacral vertebrae and posterior to the thoracic vertebrae (Mammalian Phenotype Ontology, MP_0004708))
PTPRQ (abnormal vestibular hair bundle inter-stereocilial links; any structural anomaly in the morphologically and biochemically distinct link types that extend between the stereocilia of vestibular hair bundles (Mammalian Phenotype Ontology, MP_0004583))
SLC13A1, SLC26A1 (abnormal urine sulfate level; any change in the amount of sulfate in the urine (Mammalian Phenotype Ontology, MP_0009471))
ZBTB16 (long fibula; Disproportionately long fibulae. (Human Phenotype Ontology, HP_0003085))
IFNG, IFNGR1 (abnormal uterine nk cell physiology; any functional anomaly of a natural killer cell subset that is found in the decidual of the uterus, is CD56-high, Galectin-1-positive and CD16-negative, and is the most abundant immune cell type in the decidual during the first trimester of pregnancy (Mammalian Phenotype Ontology, MP_0009099))
COL19A1, FENDRR, GLI2, HOXC4 (abnormal esophageal smooth muscle morphology; any structural anomaly of the nonstriated, involuntary muscle tissue lining the esophagus (Mammalian Phenotype Ontology, MP_0003159))
ALKBH1, DKK1, TFAP2A (absent nasal bone; absence of either of two rectangular bone plates forming the bridge of the nose (Mammalian Phenotype Ontology, MP_0004473))
DISP1, TGIF1 (philtrum hypoplasia)
EGFR, IDUA, MUS81, PLCE1 (aortic valve regurgitation)
NR2F2 (abnormal posterior cardinal vein morphology; any structural anomaly of the two paired veins draining the caudal part of the body (Mammalian Phenotype Ontology, MP_0004785))
DUOX2, MEN1, RET, THRB (thyroid gland hyperplasia)
CAV1, FGL1, GNAS, LEP, LIPA (increased brown fat cell lipid droplet size; increase in the size of the multiple small droplets of triglycerides found in brown adipocytes (Mammalian Phenotype Ontology, MP_0009124))
DRC1, KAT6A (interrupted aortic arch, type b; Non-continuity of the aortic arch with an atretic point or absent segment between the left carotid and subclavian arteries. (Human Phenotype Ontology, HP_0011613))
IKZF1, MSI2, ZBTB1 (decreased dn3 thymocyte number; reduced number of thymocytes that have the cell surface marker phenotype CD4-negative, CD8-negative, CD44-positive, and CD25-negative and expressing the T cell receptor beta-chain in complex with the pre-T cell receptor alpha chain. (Mammalian Phenotype Ontology, MP_0010134))
ARNT2, AVP, OTP, SIM1 (abnormal supraoptic nucleus morphology; any structural anomaly of a group of cells in the hypothalamus located over the lateral border of the optic tract; neurons produce and transport vasopressin (Mammalian Phenotype Ontology, MP_0008846))
ALDH1A2, MECOM, TBXT (absent hindlimb buds; absence or loss of the limb bud that normally develops into a hindlimb (usually the leg or back limb in mammalian species) (Mammalian Phenotype Ontology, MP_0013168))
CANX, GJC2, PLP1, ROBO2 (abnormal cerebellum white matter morphology)
WHRN, GFI1, GRXCR1, RDX (short inner hair cell stereocilia; reduced length of the nonmotile, actin-filled specialized microvilli (stereocilia) which are normally arrayed on cochlear inner hair cells (Mammalian Phenotype Ontology, MP_0004536))
KLF3, PITX2 (enlarged heart left atrium; increased size of the left upper chamber of the heart (Mammalian Phenotype Ontology, MP_0008726))

Collection: MPO Gene-Phenotype Associations
